# protein polyubiquitination

Organism: Mus musculus
Source: Gene Ontology annotations
Aspect: biological process
Evidence codes: IBA biological aspect of ancestor; IDA direct assay; IEA electronic annotation; IGI genetic interaction; IMP mutant phenotype; ISO sequence orthology; ISS sequence or structural similarity

Addition of multiple ubiquitin groups to a protein, forming a ubiquitin chain.

Genes annotated directly (59):
- Fbxl7 (F-box and leucine-rich repeat protein 7): involved in, IMP PMID:25778398; IEA; ISO
- Ube3c (ubiquitin protein ligase E3C): involved in, IEA; IBA; ISO
- Rnf170 (ring finger protein 170): acts upstream of or within, IDA PMID:31076723
- Ube2l3 (ubiquitin-conjugating enzyme E2L 3): involved in, ISS
- Peli2 (pellino 2): involved in, IEA; IBA
- Asb2 (ankyrin repeat and SOCS box-containing 2): acts upstream of or within, IDA (has input Flnb) PMID:19300455
- Sash1 (SAM and SH3 domain containing 1): acts upstream of or within, ISO PMID:23776175
- Bcl2 (B cell leukemia/lymphoma 2): acts upstream of or within, ISO PMID:16717086
- Prpf19 (pre-mRNA processing factor 19): acts upstream of or within, ISO
- Chfr (checkpoint with forkhead and ring finger domains): acts upstream of or within, IDA PMID:15793587
- Hdac6 (histone deacetylase 6): acts upstream of or within, IDA PMID:11689694
- Fbxo22 (F-box protein 22): acts upstream of or within, IDA (has input Myod1) PMID:19319192
- Ubox5 (U box domain containing 5): acts upstream of or within, IDA PMID:11435423 | involved in, IBA
- Cul3 (cullin 3): acts upstream of or within positive effect, IDA PMID:27708159 | involved in, ISS; IEA; ISO
- Ikbkb (inhibitor of kappaB kinase beta): acts upstream of or within, ISO
- Ube3b (ubiquitin protein ligase E3B): involved in, IEA; IBA
- Zswim2 (zinc finger SWIM-type containing 2): involved in, IDA PMID:16522193
- Pex12 (peroxisomal biogenesis factor 12): acts upstream of or within, ISO | involved in, IEA; ISO
- Rbck1 (RanBP-type and C3HC4-type zinc finger containing 1): involved in, IMP PMID:34755089; IEA; ISO
- Peli1 (pellino 1): acts upstream of or within, IMP (occurs in T cell) PMID:21874024 | involved in, IEA
- Rnf41 (ring finger protein 41): acts upstream of or within, IDA (has input Epor) PMID:18495327 | involved in, ISS; IEA; ISO
- Mgrn1 (mahogunin, ring finger 1): acts upstream of or within, IDA PMID:12560552
- Marchf1 (membrane associated ring-CH-type finger 1): involved in, IDA PMID:17255932; IBA; ISO
- Ube4a (ubiquitination factor E4A): acts upstream of or within, IDA PMID:11435423
- Stub1 (STIP1 homology and U-Box containing protein 1): acts upstream of or within, IDA PMID:11435423 | involved in, ISS; IBA; IEA; ISO
- Btrc (beta-transducin repeat containing protein): involved in, IDA PMID:10228155; IEA; ISO
- Fbxo24 (F-box protein 24): acts upstream of or within, IDA (has input Foxk2) PMID:38735474
- Ube4b (ubiquitination factor E4B): acts upstream of or within, IDA PMID:11435423; IMP PMID:16314518; IDA PMID:23509263
- Axin1 (axin 1): acts upstream of or within, IDA PMID:16601693
- Ark2c (arkadia (RNF111) C-terminal like ring finger ubiquitin ligase 2C): acts upstream of or within, IDA PMID:23610558
- Cul4b (cullin 4B): involved in, IDA PMID:35197566
- Rnf135 (ring finger protein 135): involved in, IGI with UniProtKB:Q8IUD6 PMID:21147464; IEA; ISO
- Rnf180 (ring finger protein 180): acts upstream of or within, IDA PMID:23926250 | involved in, IEA
- Ube2d1 (ubiquitin-conjugating enzyme E2D 1): acts upstream of or within, IDA PMID:18511420 | involved in, ISS; IEA; ISO
- D7Ertd443e (DNA segment, Chr 7, ERATO Doi 443, expressed): involved in, IDA PMID:24240685
- G2e3 (G2/M-phase specific E3 ubiquitin ligase): acts upstream of or within, IDA PMID:18511420
- Klhl3 (kelch-like 3): involved in, IGI with Wnk4 PMID:23576762; IMP PMID:23576762
- Rnf220 (ring finger protein 220): acts upstream of or within, IDA (has input Wdr5) PMID:39526890 | involved in, ISS; ISO
- Trim32 (tripartite motif-containing 32): acts upstream of or within, IMP (occurs in muscle precursor cell; has input Myc) PMID:22299041 | involved in, ISS; IEA; ISO
- Trip12 (thyroid hormone receptor interactor 12): involved in, ISS; IBA; ISO
- Dzip3 (DAZ interacting protein 3, zinc finger): involved in, IEA; IBA; ISO
- Traf3ip2 (TRAF3 interacting protein 2): involved in, IMP (part of interleukin-17-mediated signaling pathway; has input Traf6) PMID:19825828; IEA
- Rnf31 (ring finger protein 31): involved in, IMP PMID:19136968; ISS; IEA; ISO
- Wdr77 (WD repeat domain 77): involved in, IDA PMID:35197566
- Skp2 (S-phase kinase-associated protein 2): acts upstream of or within, IDA (has input Phb2) PMID:17785450
- Ube3a (ubiquitin protein ligase E3A): involved in, IEA; IBA
- Asb17 (ankyrin repeat and SOCS box-containing 17): acts upstream of or within, IMP PMID:35070814
- Nqo1 (NAD(P)H dehydrogenase, quinone 1): involved in, IDA PMID:29934320
- Ppil2 (peptidylprolyl isomerase (cyclophilin)-like 2): acts upstream of or within, ISO | involved in, ISS
- Traf6 (TNF receptor-associated factor 6): involved in, IMP (part of interleukin-17-mediated signaling pathway; has input Traf6) PMID:19825828; IEA; ISO
- Rmnd5a (required for meiotic nuclear division 5 homolog A): involved in, ISS
- Trim58 (tripartite motif-containing 58): involved in, IDA PMID:25241935
- Cbl (Cbl proto-oncogene): involved in, ISO; IEA
- Fbxw11 (F-box and WD-40 domain protein 11): involved in, IDA PMID:11896578; IEA; ISO
- Jade2 (jade family PHD finger 2): acts upstream of or within, IDA PMID:25018020; IMP PMID:25018020
- Nfe2l1 (nuclear factor, erythroid derived 2,-like 1): acts upstream of or within, IMP PMID:21554501
- Itch (itchy, E3 ubiquitin protein ligase): acts upstream of or within, IDA PMID:14973438
- Trim6 (tripartite motif-containing 6): involved in, IDA (has input Myc) PMID:22328504
- Rnf111 (ring finger protein 111): acts upstream of or within, IDA PMID:16601693; IGI with Axin1 PMID:16601693; IMP PMID:16601693 | involved in, IMP PMID:16601693

Genes annotated directly: involved in, IBA; ISO (4):
Cdc34, Ubr5, Cdc34b, Marchf8

Genes annotated directly: involved in, IBA (29):
- Trim3 (tripartite motif-containing 3)
- Ube2g1 (ubiquitin-conjugating enzyme E2G 1)
- Fbxo28 (F-box protein 28)
- Ube2u (ubiquitin-conjugating enzyme E2U (putative))
- Ube2q1 (ubiquitin-conjugating enzyme E2Q family member 1)
- Ube2t (ubiquitin-conjugating enzyme E2T)
- Trim2 (tripartite motif-containing 2)
- Wsb1 (WD repeat and SOCS box-containing 1)
- Rnf114 (ring finger protein 114)
- Ube2j1 (ubiquitin-conjugating enzyme E2J 1)
- Ube2r2 (ubiquitin-conjugating enzyme E2R 2)
- Ube2k (ubiquitin-conjugating enzyme E2K)
- Nhlrc3 (NHL repeat containing 3)
- Ube2l6 (ubiquitin-conjugating enzyme E2L 6)
- Hectd1 (HECT domain E3 ubiquitin protein ligase 1)
- Ube2g2 (ubiquitin-conjugating enzyme E2G 2)
- Ube2w (ubiquitin-conjugating enzyme E2W (putative))
- Ube2b (ubiquitin-conjugating enzyme E2B)
- Ube2dnl1 (ubiquitin-conjugating enzyme E2D N-terminal like 1)
- Ube2j2 (ubiquitin-conjugating enzyme E2J 2)
- Wsb2 (WD repeat and SOCS box-containing 2)
- Ube2s (ubiquitin-conjugating enzyme E2S)
- Ube2ql1 (ubiquitin-conjugating enzyme E2Q family-like 1)
- Ube2c (ubiquitin-conjugating enzyme E2C)
- Ube2a (ubiquitin-conjugating enzyme E2A)
- Ube2dnl2 (ubiquitin-conjugating enzyme E2D N-terminal like 2)
- Trim71 (tripartite motif-containing 71)
- Ube2h (ubiquitin-conjugating enzyme E2H)
- Rnf166 (ring finger protein 166)

Genes annotated directly: involved in, IEA; ISO (13):
- Rnf123 (ring finger protein 123)
- Rbx1 (ring-box 1)
- Ube2d2a (ubiquitin-conjugating enzyme E2D 2A)
- Irf2bp1 (interferon regulatory factor 2 binding protein 1)
- Ube2e1 (ubiquitin-conjugating enzyme E2E 1)
- Ddb2 (damage specific DNA binding protein 2)
- Rnf167 (ring finger protein 167)
- Ctnnb1 (catenin beta 1)
- Pex10 (peroxisomal biogenesis factor 10)
- Rnf20 (ring finger protein 20)
- Cbfb (core binding factor beta)
- Skp1 (S-phase kinase-associated protein 1)
- Tmem129 (transmembrane protein 129)

Genes annotated directly: involved in, ISS; ISO (9):
Cdkn2a Dda1 Huwe1 Rusc1 Smurf1 Tnks2 Trim21 Trim36 Ube2d3

Genes annotated directly: involved in, ISS; IEA; ISO (13):
Ambra1, Amfr, Arih2, Birc2, Dcaf15, Dtl, Fbxl17, Hltf, Lrsam1, Mul1, Prkn, Rnf183, Tnks

Genes annotated directly: involved in, ISO (11):
Map3k1, Spop, Tdpoz5, Tdpoz1, Spopfm3, Tdpoz3, Spopfm2, Tdpoz2, Tdpoz8, Tdpoz4, Bfar

Genes annotated directly: involved in, IEA (9):
- Rnf126 (ring finger protein 126)
- Peli3 (pellino 3)
- Rnf115 (ring finger protein 115)
- Mkrn1 (makorin, ring finger protein, 1)
- Rnf152 (ring finger protein 152)
- Hectd2 (HECT domain E3 ubiquitin protein ligase 2)
- Mkrn3 (makorin, ring finger protein, 3)
- Ube2n (ubiquitin-conjugating enzyme E2N)
- Mkrn2 (makorin, ring finger protein, 2)

Genes annotated directly: involved in, ISS; IBA; IEA; ISO (6):
- Rnf125 (ring finger protein 125)
- Rc3h1 (RING CCCH (C3H) domains 1)
- Fbxo4 (F-box protein 4)
- Klhl42 (kelch-like 42)
- Nhlrc1 (NHL repeat containing 1)
- Rc3h2 (ring finger and CCCH-type zinc finger domains 2)

Genes annotated directly: involved in, IBA; IEA; ISO (5):
- Ercc8 (excision repaiross-complementing rodent repair deficiency, complementation group 8)
- Marchf5 (membrane associated ring-CH-type finger 5)
- Shprh (SNF2 histone linker PHD RING helicase)
- Topors (topoisomerase I binding, arginine/serine-rich)
- Ube3d (ubiquitin protein ligase E3D)

Further genes annotated to more specific terms (143):
- Hace1 (HECT domain and ankyrin repeat containing, E3 ubiquitin protein ligase 1)
- Fbxo38 (F-box protein 38)
- Anapc13 (anaphase promoting complex subunit 13)
- Zdhhc5 (zinc finger, DHHC domain containing 5)
- Trim12c (tripartite motif-containing 12C)
- Trim27 (tripartite motif-containing 27)
- Trim30d (tripartite motif-containing 30D)
- Rnf8 (ring finger protein 8)
- Ubr2 (ubiquitin protein ligase E3 component n-recognin 2)
- Pnkp (polynucleotide kinase 3'- phosphatase)
- Cul1 (cullin 1)
- Rnf5 (ring finger protein 5)
- Tarbp2 (TARBP2, RISC loading complex RNA binding subunit)
- Anapc7 (anaphase promoting complex subunit 7)
- Nt5c2 (5'-nucleotidase, cytosolic II)
- Atm (ataxia telangiectasia mutated)
- Rnf144a (ring finger protein 144A)
- Zfp91 (zinc finger protein 91)
- Fbxw7 (F-box and WD-40 domain protein 7)
- Anapc5 (anaphase-promoting complex subunit 5)
- Tax1bp1 (Tax1 (human T cell leukemia virus type I) binding protein 1)
- Nlrp4f (NLR family, pyrin domain containing 4F)
- Asb3 (ankyrin repeat and SOCS box-containing 3)
- Rnf187 (ring finger protein 187)
- Trim65 (tripartite motif-containing 65)
- Akt1 (Akt serine/threonine kinase 1)
- Chek2 (checkpoint kinase 2)
- Trim25 (tripartite motif-containing 25)
- Dtx3l (deltex 3-like, E3 ubiquitin ligase)
- Anapc11 (anaphase promoting complex subunit 11)
- Rnf146 (ring finger protein 146)
- Usp38 (ubiquitin specific peptidase 38)
- Kbtbd7 (kelch repeat and BTB (POZ) domain containing 7)
- Trim45 (tripartite motif-containing 45)
- Castor1 (cytosolic arginine sensor for mTORC1 subunit 1)
- Anapc10 (anaphase promoting complex subunit 10)
- Trim8 (tripartite motif-containing 8)
- Trim5 (tripartite motif-containing 5)
- Rnf34 (ring finger protein 34)
- Nlrp4e (NLR family, pyrin domain containing 4E)
- Rnf216 (ring finger protein 216)
- Stambpl1 (STAM binding protein like 1)
- Sesn2 (sestrin 2)
- Nedd4 (neural precursor cell expressed, developmentally down-regulated 4)
- Ywhae (tyrosine 3-monooxygenase/tryptophan 5-monooxygenase activation protein, epsilon polypeptide)
- Setd2 (SET domain containing 2)
- Gcn1 (GCN1 activator of EIF2AK4)
- Fbxo45 (F-box protein 45)
- Kcmf1 (potassium channel modulatory factor 1)
- Anapc15 (anaphase promoting complex C subunit 15)
- Brca1 (breast cancer 1, early onset)
- Ube2e2 (ubiquitin-conjugating enzyme E2E 2)
- Mdc1 (mediator of DNA damage checkpoint 1)
- Traf7 (TNF receptor-associated factor 7)
- Rnf14 (ring finger protein 14)
- Ube2e3 (ubiquitin-conjugating enzyme E2E 3)
- Rnf213 (ring finger protein 213)
- Usp25 (ubiquitin specific peptidase 25)
- Rnf6 (ring finger protein (C3H2C3 type) 6)
- Trim30a (tripartite motif-containing 30A)
- Prkaa2 (protein kinase, AMP-activated, alpha 2 catalytic subunit)
- Tnfaip3 (tumor necrosis factor, alpha-induced protein 3)
- Nod2 (nucleotide-binding oligomerization domain containing 2)
- Cblb (Cbl proto-oncogene b)
- Arrdc4 (arrestin domain containing 4)
- Foxo4 (forkhead box O4)
- Ywhag (tyrosine 3-monooxygenase/tryptophan 5-monooxygenase activation protein, gamma polypeptide)
- Dtx4 (deltex 4, E3 ubiquitin ligase)
- Trim30c (tripartite motif-containing 30C)
- Ube2o (ubiquitin-conjugating enzyme E2O)
- Nlrp4c (NLR family, pyrin domain containing 4C)
- Ate1 (arginyltransferase 1)
- Rnf168 (ring finger protein 168)
- Marchf6 (membrane associated ring-CH-type finger 6)
- Rnf7l (ring finger protein 7 like)
- Rnf26rt (ring finger protein 26, retrotransposed)
- H2ax (H2A.X variant histone)
- Ttc3 (tetratricopeptide repeat domain 3)
- Cdc23 (CDC23 cell division cycle 23)
- Bard1 (BRCA1 associated RING domain 1)
- Trim26 (tripartite motif-containing 26)
- Zfp598 (zinc finger protein 598)
- Traf2 (TNF receptor-associated factor 2)
- Fbxo7 (F-box protein 7)
- Otud4 (OTU domain containing 4)
- Cul5 (cullin 5)
- Xiap (X-linked inhibitor of apoptosis)
- Kbtbd6 (kelch repeat and BTB (POZ) domain containing 6)
- Ubr4 (ubiquitin protein ligase E3 component n-recognin 4)
- Rnf186 (ring finger protein 186)
- Spsb3 (splA/ryanodine receptor domain and SOCS box containing 3)
- Nlrp4b (NLR family, pyrin domain containing 4B)
- Cdc16 (CDC16 cell division cycle 16)
- Nagk (N-acetylglucosamine kinase)
- Trim55 (tripartite motif-containing 55)
- Asb11 (ankyrin repeat and SOCS box-containing 11)
- Anapc4 (anaphase promoting complex subunit 4)
- Trim60 (tripartite motif-containing 60)
- Prkaa1 (protein kinase, AMP-activated, alpha 1 catalytic subunit)
- Znrf2 (zinc and ring finger 2)
- Aktip (AKT interacting protein)
- Nedd4l (neural precursor cell expressed, developmentally down-regulated gene 4-like)
- Anapc16 (anaphase promoting complex subunit 16)
- Ube2v1 (ubiquitin-conjugating enzyme E2 variant 1)
- Rnf7 (ring finger protein 7)
- Anapc2 (anaphase promoting complex subunit 2)
- Ripk2 (receptor (TNFRSF)-interacting serine-threonine kinase 2)
- Wdr24 (WD repeat domain 24)
- Trim56 (tripartite motif-containing 56)
- Trim10 (tripartite motif-containing 10)
- Sqstm1 (sequestosome 1)
- Nlrp4a (NLR family, pyrin domain containing 4A)
- Trim38 (tripartite motif-containing 38)
- Sharpin (SHANK-associated RH domain interacting protein)
- Ube2v2 (ubiquitin-conjugating enzyme E2 variant 2)
- Ube2q2 (ubiquitin-conjugating enzyme E2Q family member 2)
- Znrf1 (zinc and ring finger 1)
- Fbxo9 (F-box protein 9)
- Tab2 (TGF-beta activated kinase 1/MAP3K7 binding protein 2)
- Ube2d2b (ubiquitin-conjugating enzyme E2D 2B)
- Trim62 (tripartite motif-containing 62)
- Ubl7 (ubiquitin-like 7 (bone marrow stromal cell-derived))
- Keap1 (kelch-like ECH-associated protein 1)
- Rnf25 (ring finger protein 25)
- Arel1 (apoptosis resistant E3 ubiquitin protein ligase 1)
- Klhl20 (kelch-like 20)
- Wwp2 (WW domain containing E3 ubiquitin protein ligase 2)
- Anapc1 (anaphase promoting complex subunit 1)
- Kbtbd2 (kelch repeat and BTB (POZ) domain containing 2)
- Syvn1 (synovial apoptosis inhibitor 1, synoviolin)
- Mid2 (midline 2)
- Rnf39 (ring finger protein 39)
- Trim31 (tripartite motif-containing 31)
- Dusp22 (dual specificity phosphatase 22)
- Rnf4 (ring finger protein 4)
- Mycbp2 (MYC binding protein 2, E3 ubiquitin protein ligase)
- Cdc26 (cell division cycle 26)
- Rffl (ring finger and FYVE like domain containing protein)
- Cdc27 (cell division cycle 27)
- Rnf185 (ring finger protein 185)
- Rnf26 (ring finger protein 26)
- Trim69 (tripartite motif-containing 69)
- Magel2 (MAGE family member L2)

Identifier: GO:0000209
Synonyms: protein polyubiquitinylation; protein polyubiquitylation
Parent terms: is a protein ubiquitination
Child terms with annotated genes: protein K29-linked ubiquitination (12); protein K27-linked ubiquitination (18); protein K63-linked ubiquitination (85); protein K48-linked ubiquitination (113); protein K11-linked ubiquitination (41); protein K6-linked ubiquitination (25); protein linear polyubiquitination (6); protein branched polyubiquitination (19); protein K33-linked ubiquitination (2)
